Gene set: GOBP_GMP_METABOLIC_PROCESS
Species: Homo sapiens
Database: MSigDB 2026.2.Hs, GO biological process
Description: GMP metabolic process
Exact source: GO:0046037

Members (29):
- ADA (adenosine deaminase)
- ADK (adenosine kinase)
- ADSL (adenylosuccinate lyase)
- AMPD1 (adenosine monophosphate deaminase 1)
- AMPD2 (adenosine monophosphate deaminase 2)
- APRT (adenine phosphoribosyltransferase)
- ATIC (5-aminoimidazole-4-carboxamide ribonucleotide formyltransferase/IMP cyclohydrolase)
- CARD11 (caspase recruitment domain family member 11)
- CASK (calcium/calmodulin dependent serine protein kinase)
- DLG1 (discs large MAGUK scaffold protein 1)
- DLG2 (discs large MAGUK scaffold protein 2)
- GART (phosphoribosylglycinamide formyltransferase, phosphoribosylglycinamide synthetase, phosphoribosylaminoimidazole synthetase)
- GDA (guanine deaminase)
- GMPR2 (guanosine monophosphate reductase 2)
- GMPS (guanosine monophosphate synthase)
- GUK1 (guanylate kinase 1)
- HPRT1 (hypoxanthine phosphoribosyltransferase 1)
- IMPDH1 (inosine monophosphate dehydrogenase 1)
- IMPDH2 (inosine monophosphate dehydrogenase 2)
- MAGI3 (membrane associated guanylate kinase, WW and PDZ domain containing 3)
- MPP1 (MAGUK p55 scaffold protein 1)
- NT5C (5', 3'-nucleotidase, cytosolic)
- NT5C2 (5'-nucleotidase, cytosolic II)
- NT5M (5',3'-nucleotidase, mitochondrial)
- PAICS (phosphoribosylaminoimidazole carboxylase and phosphoribosylaminoimidazolesuccinocarboxamide synthase)
- PFAS (phosphoribosylformylglycinamidine synthase)
- PPAT (phosphoribosyl pyrophosphate amidotransferase)
- TJP2 (tight junction protein 2)
- XDH (xanthine dehydrogenase)
